Organism: Homo sapiens
Source: miEAA, GO Annotations indirect mature

microRNAs (750):
hsa-miR-6512-3p, hsa-miR-6738-5p, hsa-miR-630, hsa-miR-183-5p, hsa-miR-6731-5p, hsa-miR-3175, hsa-miR-4789-5p, hsa-miR-372-5p, hsa-miR-6754-5p, hsa-miR-1295b-5p, hsa-miR-548aq-3p, hsa-miR-8081, hsa-miR-3189-3p, hsa-miR-654-5p, hsa-miR-7160-5p, hsa-miR-940, hsa-miR-675-3p, hsa-miR-626, hsa-miR-4500, hsa-miR-3689c, hsa-miR-28-3p, hsa-miR-21-5p, hsa-miR-6766-5p, hsa-miR-3156-5p, hsa-miR-574-5p,
hsa-miR-542-3p, hsa-miR-603, hsa-miR-4675, hsa-miR-3120-5p, hsa-miR-96-5p, hsa-miR-193b-3p, hsa-miR-6834-5p, hsa-miR-6778-3p, hsa-miR-4733-3p, hsa-miR-5589-3p, hsa-miR-6866-3p, hsa-miR-4435, hsa-miR-4516, hsa-miR-6736-5p, hsa-miR-1229-3p, hsa-miR-141-3p, hsa-miR-511-3p, hsa-miR-18a-5p, hsa-miR-32-5p, hsa-miR-7113-3p, hsa-miR-2114-5p, hsa-miR-1288-5p, hsa-miR-1234-3p, hsa-miR-124-5p, hsa-miR-518b,
hsa-miR-10b-3p, hsa-miR-4492, hsa-miR-548y, hsa-miR-6506-5p, hsa-miR-1183, hsa-miR-96-3p, hsa-miR-4464, hsa-miR-6509-3p, hsa-miR-26b-5p, hsa-miR-7106-5p, hsa-miR-5011-5p, hsa-miR-548aj-5p, hsa-miR-10b-5p, hsa-miR-4774-3p, hsa-miR-5688, hsa-miR-3121-3p, hsa-miR-6798-3p, hsa-miR-199b-5p, hsa-miR-4739, hsa-miR-3929, hsa-miR-3926, hsa-miR-7515, hsa-miR-7156-5p, hsa-miR-200b-3p, hsa-miR-4284,
hsa-miR-374b-5p, hsa-miR-378g, hsa-miR-8052, hsa-miR-615-3p, hsa-miR-3714, hsa-miR-181d-5p, hsa-miR-4639-3p, hsa-miR-1207-5p, hsa-miR-4804-3p, hsa-miR-214-5p, hsa-miR-223-5p, hsa-miR-216b-5p, hsa-miR-658, hsa-miR-449c-5p, hsa-miR-197-3p, hsa-miR-4305, hsa-miR-3689d, hsa-miR-106a-3p, hsa-miR-3170, hsa-miR-4728-5p, hsa-miR-130b-5p, hsa-miR-5681a, hsa-miR-6799-5p, hsa-let-7a-5p, hsa-miR-7152-3p,
hsa-miR-105-5p, hsa-miR-744-3p, hsa-miR-6791-5p, hsa-miR-4524a-3p, hsa-miR-205-5p, hsa-miR-28-5p, hsa-miR-3127-3p, hsa-miR-27a-3p, hsa-miR-548g-5p, hsa-miR-6818-3p, hsa-miR-671-5p, hsa-miR-375-3p, hsa-miR-6516-5p, hsa-miR-3667-3p, hsa-miR-4741, hsa-miR-8075, hsa-miR-548b-5p, hsa-miR-4685-5p, hsa-miR-216a-5p, hsa-miR-323a-3p, hsa-miR-6780b-3p, hsa-miR-647, hsa-miR-1180-5p, hsa-miR-5087, hsa-miR-6722-5p,
hsa-miR-3190-5p, hsa-miR-4731-3p, hsa-miR-500a-3p, hsa-miR-6086, hsa-miR-5186, hsa-miR-765, hsa-miR-26a-5p, hsa-miR-222-3p, hsa-miR-4668-3p, hsa-miR-1267, hsa-miR-4753-3p, hsa-miR-1228-3p, hsa-miR-579-3p, hsa-miR-4275, hsa-miR-6514-3p, hsa-miR-937-5p, hsa-miR-4714-5p, hsa-miR-661, hsa-miR-1178-3p, hsa-miR-142-3p, hsa-miR-6825-5p, hsa-miR-5197-5p, hsa-miR-877-3p, hsa-miR-548ab, hsa-miR-548bb-3p,
hsa-miR-518a-5p, hsa-miR-5691, hsa-miR-510-5p, hsa-miR-526b-5p, hsa-miR-759, hsa-miR-34b-5p, hsa-miR-203a-3p, hsa-miR-6720-5p, hsa-miR-132-3p, hsa-miR-4441, hsa-miR-6750-5p, hsa-miR-766-3p, hsa-miR-4482-5p, hsa-miR-548aa, hsa-miR-27b-3p, hsa-miR-181a-2-3p, hsa-miR-627-5p, hsa-miR-23a-3p, hsa-miR-3192-5p, hsa-miR-4728-3p, hsa-miR-3688-3p, hsa-miR-2115-5p, hsa-miR-1262, hsa-miR-1253, hsa-miR-6826-3p,
hsa-miR-6864-3p, hsa-miR-874-3p, hsa-miR-6763-5p, hsa-miR-6852-5p, hsa-miR-5685, hsa-let-7i-5p, hsa-miR-324-3p, hsa-miR-6792-3p, hsa-miR-1468-3p, hsa-miR-648, hsa-miR-4282, hsa-miR-4701-3p, hsa-miR-3148, hsa-miR-2355-3p, hsa-miR-4487, hsa-miR-146a-5p, hsa-miR-10a-5p, hsa-miR-9-5p, hsa-miR-371b-5p, hsa-miR-3925-3p, hsa-miR-4797-5p, hsa-miR-939-3p, hsa-miR-29b-1-5p, hsa-miR-454-3p, hsa-miR-301b-3p,
hsa-miR-4276, hsa-miR-558, hsa-miR-296-3p, hsa-miR-4736, hsa-miR-3152-5p, hsa-miR-4691-5p, hsa-miR-4650-3p, hsa-miR-152-3p, hsa-miR-320a-3p, hsa-miR-6867-3p, hsa-miR-548z, hsa-miR-6785-5p, hsa-miR-130b-3p, hsa-miR-6888-3p, hsa-miR-517a-3p, hsa-miR-193b-5p, hsa-miR-618, hsa-miR-2681-3p, hsa-miR-6769b-3p, hsa-miR-577, hsa-miR-3927-3p, hsa-miR-373-5p, hsa-miR-548ae-3p, hsa-miR-1-3p, hsa-miR-4755-5p,
hsa-miR-504-3p, hsa-miR-513b-3p, hsa-miR-4768-3p, hsa-miR-424-5p, hsa-miR-548ac, hsa-miR-6837-5p, hsa-miR-6812-3p, hsa-miR-122-5p, hsa-miR-202-3p, hsa-miR-3616-3p, hsa-miR-4762-5p, hsa-let-7c-5p, hsa-miR-4637, hsa-miR-19a-3p, hsa-miR-6124, hsa-miR-942-3p, hsa-miR-486-3p, hsa-miR-6736-3p, hsa-miR-4677-5p, hsa-miR-30b-3p, hsa-miR-6890-3p, hsa-miR-4688, hsa-miR-302c-3p, hsa-miR-6808-5p, hsa-miR-6849-3p,
hsa-miR-762, hsa-miR-3613-3p, hsa-miR-5690, hsa-miR-625-3p, hsa-miR-4707-3p, hsa-miR-221-5p, hsa-miR-5699-3p, hsa-miR-1343-3p, hsa-miR-548ah-3p, hsa-miR-6511b-5p, hsa-miR-627-3p, hsa-miR-3977, hsa-miR-4671-3p, hsa-miR-619-5p, hsa-miR-3681-5p, hsa-miR-6795-3p, hsa-miR-1321, hsa-miR-363-3p, hsa-miR-527, hsa-miR-484, hsa-miR-3912-5p, hsa-miR-495-3p, hsa-miR-506-5p, hsa-miR-4780, hsa-miR-1343-5p,
hsa-miR-6756-5p, hsa-miR-6740-5p, hsa-miR-19b-3p, hsa-miR-4635, hsa-miR-5047, hsa-miR-877-5p, hsa-miR-5698, hsa-miR-339-5p, hsa-miR-4720-3p, hsa-miR-4423-5p, hsa-miR-374a-5p, hsa-miR-6829-3p, hsa-miR-892c-5p, hsa-miR-204-3p, hsa-miR-7110-3p, hsa-miR-4699-3p, hsa-miR-1247-5p, hsa-miR-7151-3p, hsa-miR-516b-3p, hsa-miR-4763-5p, hsa-miR-7844-5p, hsa-miR-4273, hsa-miR-520c-3p, hsa-miR-5787, hsa-miR-411-5p,
hsa-miR-6809-3p, hsa-miR-3619-3p, hsa-miR-5196-5p, hsa-miR-548am-5p, hsa-miR-4695-3p, hsa-miR-4793-3p, hsa-miR-4775, hsa-miR-548az-5p, hsa-miR-140-5p, hsa-miR-6893-5p, hsa-miR-199a-5p, hsa-miR-6887-3p, hsa-miR-5194, hsa-miR-106a-5p, hsa-miR-4295, hsa-miR-548ae-5p, hsa-miR-100-5p, hsa-miR-6894-3p, hsa-miR-590-3p, hsa-miR-377-5p, hsa-miR-485-5p, hsa-miR-6814-5p, hsa-miR-4661-3p, hsa-miR-491-5p, hsa-miR-6739-3p,
hsa-miR-410-5p, hsa-miR-125b-5p, hsa-miR-6851-5p, hsa-miR-4538, hsa-miR-4473, hsa-miR-31-5p, hsa-miR-3652, hsa-miR-3192-3p, hsa-miR-6829-5p, hsa-miR-497-5p, hsa-miR-4690-3p, hsa-miR-548h-3p, hsa-miR-6831-5p, hsa-miR-4294, hsa-miR-211-5p, hsa-miR-365b-5p, hsa-miR-541-3p, hsa-miR-7113-5p, hsa-miR-4505, hsa-miR-6822-5p, hsa-miR-4453, hsa-miR-4433a-3p, hsa-miR-17-5p, hsa-miR-99a-5p, hsa-miR-1282,
hsa-miR-4768-5p, hsa-miR-215-3p, hsa-miR-34a-5p, hsa-miR-490-5p, hsa-miR-1827, hsa-miR-4711-3p, hsa-miR-4781-5p, hsa-miR-4303, hsa-miR-548ah-5p, hsa-miR-6867-5p, hsa-miR-4421, hsa-miR-6805-3p, hsa-miR-4446-5p, hsa-miR-7703, hsa-miR-4457, hsa-miR-6855-5p, hsa-miR-6788-5p, hsa-miR-200c-3p, hsa-miR-4695-5p, hsa-miR-548i, hsa-miR-155-5p, hsa-miR-516a-3p, hsa-miR-128-3p, hsa-miR-1587, hsa-miR-4292,
hsa-miR-409-3p, hsa-miR-8085, hsa-miR-1226-3p, hsa-miR-2467-3p, hsa-miR-30d-3p, hsa-miR-1914-3p, hsa-miR-6832-3p, hsa-miR-6499-3p, hsa-miR-4738-3p, hsa-miR-197-5p, hsa-miR-5193, hsa-miR-4458, hsa-miR-887-5p, hsa-miR-2682-3p, hsa-miR-1306-5p, hsa-miR-6845-3p, hsa-miR-6791-3p, hsa-miR-335-3p, hsa-miR-6501-5p, hsa-miR-548c-5p, hsa-miR-4656, hsa-miR-1324, hsa-miR-6732-3p, hsa-miR-3154, hsa-miR-3909,
hsa-miR-6125, hsa-miR-3666, hsa-miR-3689a-3p, hsa-miR-30a-5p, hsa-miR-6832-5p, hsa-miR-33a-3p, hsa-miR-6875-3p, hsa-miR-3194-3p, hsa-miR-6856-3p, hsa-miR-548aj-3p, hsa-miR-6722-3p, hsa-miR-6756-3p, hsa-miR-335-5p, hsa-miR-1296-3p, hsa-miR-4756-5p, hsa-miR-99b-5p, hsa-miR-1912-3p, hsa-miR-199b-3p, hsa-let-7g-5p, hsa-miR-7150, hsa-miR-619-3p, hsa-miR-616-5p, hsa-miR-125a-5p, hsa-miR-6787-3p, hsa-miR-20b-5p,
hsa-miR-548bb-5p, hsa-miR-548f-5p, hsa-miR-5581-3p, hsa-miR-664b-3p, hsa-miR-146a-3p, hsa-miR-6511a-5p, hsa-miR-544a, hsa-miR-3691-3p, hsa-miR-593-3p, hsa-miR-6789-3p, hsa-miR-149-3p, hsa-miR-6894-5p, hsa-miR-548aq-5p, hsa-miR-501-5p, hsa-miR-6840-3p, hsa-miR-4478, hsa-miR-6780a-5p, hsa-miR-221-3p, hsa-miR-548aw, hsa-miR-512-5p, hsa-miR-495-5p, hsa-miR-3611, hsa-miR-4735-5p, hsa-miR-16-5p, hsa-miR-3713,
hsa-miR-181c-5p, hsa-miR-588, hsa-miR-4763-3p, hsa-miR-605-5p, hsa-let-7e-5p, hsa-miR-145-5p, hsa-miR-548ak, hsa-miR-4772-3p, hsa-miR-218-5p, hsa-miR-3135b, hsa-miR-6849-5p, hsa-miR-4777-3p, hsa-miR-548j-3p, hsa-miR-6743-5p, hsa-miR-4451, hsa-miR-6742-3p, hsa-miR-6779-5p, hsa-miR-182-3p, hsa-miR-6755-5p, hsa-miR-665, hsa-miR-6852-3p, hsa-miR-6876-3p, hsa-miR-7-5p, hsa-miR-6768-5p, hsa-miR-6841-3p,
hsa-miR-3184-5p, hsa-miR-3672, hsa-miR-500a-5p, hsa-miR-6740-3p, hsa-miR-586, hsa-miR-92b-3p, hsa-miR-8073, hsa-miR-6762-3p, hsa-miR-135b-3p, hsa-miR-7158-5p, hsa-miR-194-3p, hsa-miR-5006-3p, hsa-miR-4314, hsa-miR-6749-3p, hsa-miR-544b, hsa-miR-4701-5p, hsa-miR-3664-5p, hsa-miR-4716-5p, hsa-miR-668-3p, hsa-miR-548ar-5p, hsa-miR-106b-5p, hsa-miR-519a-3p, hsa-miR-3616-5p, hsa-miR-1304-3p, hsa-miR-6892-3p,
hsa-miR-371b-3p, hsa-miR-1181, hsa-miR-1298-3p, hsa-miR-4801, hsa-miR-4660, hsa-miR-8080, hsa-miR-224-5p, hsa-miR-512-3p, hsa-miR-653-5p, hsa-miR-5093, hsa-miR-5584-5p, hsa-miR-2682-5p, hsa-miR-924, hsa-miR-23c, hsa-miR-129-5p, hsa-miR-660-3p, hsa-miR-371a-5p, hsa-miR-29b-3p, hsa-miR-8063, hsa-miR-6811-3p, hsa-miR-135b-5p, hsa-miR-7851-3p, hsa-miR-188-5p, hsa-miR-6773-3p, hsa-miR-5001-5p,
hsa-miR-6884-3p, hsa-miR-4722-5p, hsa-miR-4795-5p, hsa-miR-1271-5p, hsa-miR-30e-5p, hsa-miR-1909-3p, hsa-miR-3065-5p, hsa-miR-548as-5p, hsa-miR-4438, hsa-miR-7977, hsa-miR-649, hsa-miR-6817-3p, hsa-miR-320c, hsa-miR-548ad-5p, hsa-miR-4685-3p, hsa-miR-7152-5p, hsa-miR-7162-5p, hsa-miR-5586-3p, hsa-miR-4430, hsa-miR-548w, hsa-miR-148a-3p, hsa-miR-3160-3p, hsa-miR-181a-5p, hsa-miR-124-3p, hsa-miR-203b-3p,
hsa-miR-135a-5p, hsa-miR-6783-3p, hsa-miR-9500, hsa-miR-6879-3p, hsa-miR-548n, hsa-miR-6890-5p, hsa-miR-548ap-5p, hsa-miR-508-5p, hsa-miR-6842-3p, hsa-miR-6734-5p, hsa-miR-4649-3p, hsa-miR-223-3p, hsa-miR-548a-5p, hsa-miR-890, hsa-miR-4498, hsa-miR-4666a-3p, hsa-miR-4502, hsa-miR-548ap-3p, hsa-miR-548x-5p, hsa-miR-148b-3p, hsa-miR-490-3p, hsa-miR-30c-2-3p, hsa-miR-483-3p, hsa-miR-30c-1-3p, hsa-miR-548h-5p,
hsa-miR-6755-3p, hsa-miR-450a-5p, hsa-miR-93-5p, hsa-miR-30a-3p, hsa-miR-3150a-3p, hsa-miR-5693, hsa-miR-431-5p, hsa-miR-4789-3p, hsa-miR-3130-5p, hsa-miR-6884-5p, hsa-miR-4540, hsa-miR-365a-5p, hsa-miR-7114-3p, hsa-miR-222-5p, hsa-miR-6833-3p, hsa-miR-6847-5p, hsa-miR-892a, hsa-miR-433-3p, hsa-let-7f-5p, hsa-miR-23b-3p, hsa-miR-7109-3p, hsa-miR-4266, hsa-miR-337-3p, hsa-miR-92a-3p, hsa-miR-582-3p,
hsa-miR-6878-5p, hsa-miR-6760-5p, hsa-miR-3129-5p, hsa-miR-1303, hsa-miR-548ay-5p, hsa-miR-3074-5p, hsa-miR-939-5p, hsa-miR-361-5p, hsa-miR-6859-3p, hsa-miR-1197, hsa-miR-4781-3p, hsa-miR-4469, hsa-miR-1273h-5p, hsa-miR-7849-3p, hsa-miR-31-3p, hsa-miR-6807-5p, hsa-miR-573, hsa-miR-4517, hsa-miR-1277-5p, hsa-miR-548ax, hsa-miR-3065-3p, hsa-miR-3973, hsa-miR-148a-5p, hsa-miR-548au-5p, hsa-miR-3183,
hsa-miR-6073, hsa-miR-130a-5p, hsa-miR-5088-3p, hsa-miR-367-3p, hsa-miR-766-5p, hsa-miR-6872-3p, hsa-miR-4640-3p, hsa-miR-567, hsa-miR-5696, hsa-miR-3664-3p, hsa-miR-4270, hsa-miR-6809-5p, hsa-miR-190a-3p, hsa-miR-192-5p, hsa-miR-4670-3p, hsa-miR-4289, hsa-miR-500b-3p, hsa-miR-548d-5p, hsa-miR-455-3p, hsa-miR-6734-3p, hsa-miR-204-5p, hsa-miR-301a-3p, hsa-miR-4308, hsa-miR-936, hsa-miR-215-5p,
hsa-miR-1250-3p, hsa-miR-8485, hsa-miR-885-5p, hsa-miR-6813-3p, hsa-miR-18b-5p, hsa-miR-138-2-3p, hsa-miR-6819-3p, hsa-miR-520f-3p, hsa-miR-429, hsa-miR-548x-3p, hsa-miR-7156-3p, hsa-miR-93-3p, hsa-miR-200a-3p, hsa-miR-6769a-3p, hsa-miR-4325, hsa-miR-4747-5p, hsa-miR-3199, hsa-miR-4748, hsa-miR-6895-3p, hsa-miR-548c-3p, hsa-miR-6776-5p, hsa-miR-21-3p, hsa-miR-130a-3p, hsa-miR-143-5p, hsa-miR-320b,
hsa-miR-24-3p, hsa-miR-4999-3p, hsa-let-7d-5p, hsa-miR-6883-5p, hsa-miR-20a-5p, hsa-miR-548au-3p, hsa-miR-6871-3p, hsa-miR-2117, hsa-miR-7853-5p, hsa-miR-25-3p, hsa-miR-4646-5p, hsa-miR-4778-3p, hsa-miR-875-5p, hsa-miR-4684-5p, hsa-miR-8055, hsa-miR-4646-3p, hsa-miR-6877-3p, hsa-miR-29b-2-5p, hsa-miR-3609, hsa-miR-4537, hsa-miR-548s, hsa-miR-3132, hsa-miR-6811-5p, hsa-miR-297, hsa-miR-623,
hsa-let-7b-5p, hsa-miR-6505-5p, hsa-miR-30e-3p, hsa-miR-1305, hsa-miR-199a-3p, hsa-miR-6873-3p, hsa-miR-519d-3p, hsa-miR-4762-3p, hsa-miR-4693-5p, hsa-miR-548d-3p, hsa-miR-559, hsa-miR-4742-3p, hsa-miR-6770-5p, hsa-miR-7847-3p, hsa-miR-4723-3p, hsa-miR-4287, hsa-miR-3689b-3p, hsa-miR-3620-5p, hsa-miR-182-5p, hsa-miR-1914-5p, hsa-miR-367-5p, hsa-miR-3187-3p, hsa-miR-6866-5p, hsa-miR-548j-5p, hsa-miR-548t-3p,
hsa-miR-150-5p, hsa-miR-340-5p, hsa-miR-548ao-5p, hsa-miR-1825, hsa-miR-548t-5p, hsa-miR-373-3p, hsa-miR-5009-3p, hsa-miR-106b-3p, hsa-miR-7158-3p, hsa-miR-98-5p, hsa-miR-134-5p, hsa-miR-653-3p, hsa-miR-548am-3p, hsa-miR-1301-3p, hsa-miR-1910-3p, hsa-miR-4779, hsa-miR-423-5p, hsa-miR-6781-3p, hsa-miR-25-5p, hsa-miR-7162-3p, hsa-miR-1226-5p, hsa-miR-605-3p, hsa-miR-922, hsa-miR-548o-5p, hsa-miR-3140-3p

microRNA set: defense response (GO:0006952)
